# ATP2B2-IT1

Organism: Homo sapiens
Source: Enrichr library lncHUB lncRNA Co-Expression
Set type: genes whose expression correlates most with the named gene across public RNA-seq samples
Resource: https://amp.pharm.mssm.edu/lnchub/

Genes (100):
ZNF208, NDUFAF1, VNN3P, RPS27L, ASGR2, LIN7A, HAGH, PLCL2, SYT10, ACAT1, HMGCL, ISCU, ETFDH, TMEM120A, ELOA2, DHODH, AS3MT, PLCZ1, F12, RGN, PPARGC1A, MOB1B, RNF152, NDUFA12, NDUFS4,
CREB3L3, TMEM208, BORCS7-ASMT, LIAS, ACSS3, DECR1, ACOT6, SPMIP2, LEAP2, COX7C, NDUFA2, DGKI, MSH4, AK6, APOC4-APOC2, GLRX5, AIG1, PPM1L, IL5, C19orf25, LRG1, SAT2, TM4SF5, IMMP2L, ELOA3BP,
MPC1, GOLT1A, SMIM34, MASP2, CDH7, OXNAD1, OR1B1, UQCRB, C8G, SATL1, ASGR1, THSD7A, UQCRQ, NDUFA5, CNTNAP5, SERPINA10, GRPEL1, UBE2Q2P16, CCDC144A, STPG2, SLC16A7, CLNK, ZNF563, FAM227B, KGD4,
MRPL54, MRPL46, UNC13C, GAMT, NUDT7, CFHR1, ABCA5, MAN2A1, SRA1, OCEL1, MRPL34, OR1L8, CLYBL, LOC107983987, UQCR11, ETFB, MICOS13, COX17, APOC2, UQCC5, NR1H4, GLOD5, MOCS2, YAF2, MMAB
